Relations of Homo sapiens DCLRE1A in curated interaction databases, through Pathway Commons

DCLRE1A interacts with ADRB2 (IntAct/BioGRID) [PMID 28298427]; ARL16 (BioGRID) [PMID 35844135]; ARL4D (BioGRID) [PMID 35844135]; ATM (BioGRID) [PMID 18848520]; BRCA1 (IntAct/BioGRID) [PMID 29656893]; ERCC6 (BioGRID) [PMID 25505141]; FANCD2 (BioGRID) [PMID 31180492]; H4C1 (BioGRID) [PMID 30804502]; H4C11 (BioGRID) [PMID 30804502]; H4C12 (BioGRID) [PMID 30804502]; H4C13 (BioGRID) [PMID 30804502]; H4C14 (BioGRID) [PMID 30804502]; H4C15 (BioGRID) [PMID 30804502]; H4C16 (BioGRID) [PMID 30804502]; H4C2 (BioGRID) [PMID 30804502]; H4C3 (BioGRID) [PMID 30804502]; H4C4 (BioGRID) [PMID 30804502]; H4C5 (BioGRID) [PMID 30804502]; H4C6 (BioGRID) [PMID 30804502]; H4C8 (BioGRID) [PMID 30804502]; H4C9 (BioGRID) [PMID 30804502]; KPNA1 (BioGRID) [PMID 33961781]; KTN1 (IntAct/BioGRID) [PMID 30021884]; PCNA (BioGRID) [PMID 20385554, 35271311]; PIAS1 (BioGRID/HPRD) [PMID 15572677].
DCLRE1A interacts with SLX4 (BioGRID) [PMID 37071664]; STAU1 (BioGRID) [PMID 36232890]; TIPARP (BioGRID) [PMID 35439318]; TP53BP1 (BioGRID/HPRD) [PMID 12446782]; TRIM37 (BioGRID) [PMID 32908313]; U2SURP (IntAct/BioGRID) [PMID 30021884]; UBC (BioGRID) [PMID 20385554]; YWHAH (IntAct/BioGRID) [PMID 26496610].